Organism: Homo sapiens
Source: miEAA, miRTarBase mature

microRNAs (1):
hsa-miR-128-3p

microRNA set: SLC17A4
